# metatropic dysplasia

Organism: Xenopus laevis
Source: Alliance of Genome Resources disease annotations
Evidence codes: IEA electronic annotation

A spondyloepimetaphyseal dysplasia characterized by short limbs with limitation and enlargement of joints, usually severe and progressive kyphoscoliosis, severe platyspondyly, and severe metaphyseal enlargement that has material basis in heterozygous mutation in the TRPV4 gene on chromosome 12q24.11.

Associated genes (2):
- trpv4.S (transient receptor potential cation channel, subfamily V, member 4 S homeolog): implicated via orthology, IEA based on TRPV4 (Hsa)
- trpv4.L (transient receptor potential cation channel, subfamily V, member 4 L homeolog): implicated via orthology, IEA based on TRPV4 (Hsa)

Identifier: DOID:0111514
Synonyms: metatrophic dysplasia; metatropic dwarfism; metatropic dysplasia 1; metatropic dysplasia type 1
Parent terms: is a autosomal dominant disease; is a spondyloepimetaphyseal dysplasia; is a Dwarfism
